# translation elongation factor activity (GO:0003746)

Organism: Caenorhabditis elegans
Source: WormEnrichr library GO Molecular Function 2018
Set type: genes annotated to a Gene Ontology molecular function

Genes (10):
- eef-1A.1 (Elongation factor 1-alpha)
- slfl-5 (Tr-type G domain-containing protein)
- cgp-1 (GTP-binding protein cgp-1;GTP_EFTU_D3 domain-containing protein)
- Y119D3B.14 (Tr-type G domain-containing protein)
- tufm-1 (Elongation factor Tu, mitochondrial)
- tsfm-1 (Elongation factor Ts, mitochondrial)
- gfm-1 (Elongation factor G, mitochondrial)
- tufm-2 (protein-synthesizing GTPase)
- hbs-1 (Tr-type G domain-containing protein)
- efsc-1 (Tr-type G domain-containing protein)
